# Lymphatic Diseases

Organism: Homo sapiens
Source: Harmonizome dataset HuGE Navigator Gene-Phenotype Associations
Set type: phenotype
Association: gene-phenotype associations by automated GWAS curation
Measurement: genetic association by text-mining

Genes (12):
ANXA11, KIR2DL1, TNFRSF13B, KIR3DL1, IL1B, IL1RN, TNFRSF13C, KIR2DL3, CTLA4, KIR2DL2, ICOS, TNFSF13
